microRNA set: Rasgrp2
Species: Mus musculus
Database: miEAA, miRTarBase mature

microRNAs (1):
- mmu-miR-551b-3p
